Regulation of Actin Nucleation (GO:0051125)
Homo sapiens, Enrichr library GO Biological Process 2026

Set type: genes annotated to a Gene Ontology biological process
Resource: http://www.geneontology.org/

Genes (21):
- ARF1 (ARF GTPase 1)
- ARFIP1 (ARF interacting protein 1)
- ARFIP2 (ARF interacting protein 2)
- ARPIN (actin related protein 2/3 complex inhibitor)
- CARMIL1 (capping protein regulator and myosin 1 linker 1)
- CARMIL2 (capping protein regulator and myosin 1 linker 2)
- CARMIL3 (capping protein regulator and myosin 1 linker 3)
- CORO1A (coronin 1A)
- CORO1B (coronin 1B)
- GSN (gelsolin)
- PICK1 (protein interacting with PRKCA 1)
- RNH1 (ribonuclease/angiogenin inhibitor 1)
- SCIN (scinderin)
- VIL1 (villin 1)
- WASHC1 (WASH complex subunit 1)
- WASHC2A (WASH complex subunit 2A)
- WASHC2C (WASH complex subunit 2C)
- WASHC3 (WASH complex subunit 3)
- WASHC4 (WASH complex subunit 4)
- WASHC5 (WASH complex subunit 5)
- WHAMM (WASP homolog associated with actin, golgi membranes and microtubules)
